DMRT3 (doublesex and mab-3 related transcription factor 3)
Homo sapiens, ChEA3 tissue library, innate immunity

Content: genes co-expressed with the factor in samples of this tissue

Co-expressed genes (300):
AGT, PRR32, ROBO4, NKX2-4, XAGE1A, XAGE1B, SP9, UCN2, CSPG4P13, CAP1, ZFP69B, SQLE, NFYC, CTD-2620I22.2, MAGEB2, ZMPSTE24, CYP19A1, DCAF12L1, DYNLT5, HMGA1P1, INAVA, NBPF4, PINLYP, GLUD2, TWIST1,
TMTC1, OTX1, NOMO1, ADCY8, RP11-726G23.10, NKX6-1, ADAMTS8, C3orf80, SMAP2, PPP1R2P4, DMRT2, MTSS1, KNOP1P1, TDO2, RFX8, CITED4, PPFIBP1, TRPM8, ULBP2, SPATA31F3, KLHL38, PTGS1, FOXE1, BARX1, AC255361.1,
YBX1, FOXJ3, ADAMTS15, ZNF280A, MAP3K7CL, PCDHGA11, HMGA1, RLF, AR, SHANK1, PRR16, SPNS2, FOXL2, COL9A2, RGS13, PKDCC, SHOX2, CCL21, SATB2, PEX5L, ISM1, PABPC4, NTSR1, P3H1, VAV3,
RP11-550F7.1, SPATA31F2P, SYNJ2, BHLHE22, CAP1P2, YBX1P1, ERMAP, NT5C1A, PPT1, RP5-1052I5.2, TTC29, CSPG4, SLC22A31, FAM91A3P, TMPRSS11F, MEIOB, CMYA5, CDC20P1, TRIT1, APOC2, SZT2, MYEOV, SLC39A14, EXO5, ZNF684,
DUSP9, TBX18, ZFP69, MLNR, BX842568.2, BMP8B, CTPS1, SPA17, ALX4, SLC20A1, PCDHB6, ABCC6, MSL3B, KCNQ4, FAM216B, LRRC3B, PPCS, RP11-347H15.1, GGTLC4P, ELL2P1, CARS1P2, MFSD2A, RTL3, GPC3, ULBP3,
RP11-403I13.9, RPS6KA2, RP11-3J10.7, HSPB7, PCDHB8, ALKAL1, PPIE, GABRR2, WIPF3, NBPF6, ITGA5, RP11-201K10.3, SPRY2, SPATA9, ADPRHL1, RP11-353N4.5, RP11-685B14.3, NBPF22P, LANCL3, IGFBP3, NOS2, SLC25A24P2, RAB11FIP5, ATP8B2, KIF17,
NT5E, DAZL, VSIG2, S100A16, OXCT2, ZNF117, B4GALT3, HSPE1P3, SLC20A2, DUSP7, C5AR2, HDAC9, CD109, EI24, NOMO3, KDM4A, KRT12, CDK6, ENTR1P2, ERLIN2, GIPC3, PCDH20, PCSK6, DPEP1, TSPYL5,
NRG1, HMGN2P6, FTH1P15, RASGRF1, WDR26, RP11-488L18.4, FOXD1, ABHD17AP5, XRCC1, TUT7, TBX15, CPNE2, WT1, THAP12P3, FBXO28, STK10, FAM86B3P, NOMO2, COL6A1, FBXO32, ERMP1, SLC45A3, PHLDA1, ZNF697, MYO1E,
RP11-488L18.6, TMT1B, SASH1, PARP1P1, RADX, PCM1, PRAME, LIMS1, DUSP6, CDK20, TMEM215, KRT17P3, SLITRK4, HYDIN2, ARHGAP42P2, HDGF, CHSY1, NKX3-2, CCDC144NL, RP11-889L3.4, COX6A1P2, SLC4A7, RGS16, RP11-301G21.1, RP3-342P20.2,
RIOK3P1, TBL2, ADAM17, PFKFB4, EPRS1, NACA3P, ANP32BP3, CACNA1E, KCNN2, KRT8P51, PTGES3L-AARSD1, WWC2, SRF, GAPDHP46, DOCK10, EIF3LP3, TAF5L, AP000619.6, IRGQ, AC099535.4, POLR3D, RP11-430C1.2, RPL24P4, RP6-29D12.3, RP11-352B15.5,
ACTR3P3, XK, ANP32BP1, SETP1, KRT8P10, RP11-400K9.2, AC000077.2, EIF5P1, RP11-574M7.2, PRPF38AP1, POLD2P1, SALL4P7, RP11-471G13.2, NPM1P43, TUBB4BP7, EEF1A1P7, AC006445.6, ATP5MC2P1, RP11-958J22.2, EEF1A1P16, RPS15AP9, AC068137.13, CTD-2538A21.1, POTEKP, LA16C-3G11.7,
GAPDHP37, RPL12P21, RP4-785G19.2, ATP5F1BP1, UBBP1, MTND2P28, RBMXP1, VDAC1P10, AC125238.2, TUBB8P6, HNRNPA1P18, EIF4A1P6, SERBP1P6, BMI1P1, VTI1BP3, RP11-51C14.1, CTB-85P21.1, HSP90AB6P, RP11-147K6.2, VASP, CCT4P1, PRR13P4, MAK16, CLUHP6, CDV3P1
